Factor: Su_var_3-3
Species: Drosophila melanogaster
Database: ChIP-Atlas target genes
Method: ChIP-seq peaks within 1 kb of the transcription start site, averaged over public experiments; at most 1,000 genes are listed

Genes ranked by mean peak score (1000):
ORY, retn, yki, Gpat4, CG11629, brat, Sry-delta, raskol, JMJD6, Muted, CG7071, dpr16, CG13300, bin3, pbl, CG8281, CG5151, Polr1D, not, bora, dpr17, spi, tai, Vps13D, CG10973,
Hrb87F, B52, CG42747, Tig, Fic, Duba, CG42832, CG31441, CG17721, Arfip, Cyp1, skd, pnt, ocm, CG7222, CG12341, Pdk1, CG7694, tsh, Prosalpha6, Npc1a, CG13506, Dronc, CG6685, alpha-Man-Ia,
fray, CG15097, CG15082, Tlk, ppk29, eEF5, robo2, shot, gol, HSPC300, CG3163, CG8204, Six4, mahj, PTP-ER, Dys, ktub, ogre, MAN1, Chi, Oamb, RpL15, Scsalpha2, Ggamma30A, RNASEK,
HGTX, CG11791, CG6700, par-1, mei-W68, Rala, ubl, koi, Maf1, shn, CG14441, Con, TfIIB, Bug22, CG9933, beat-Ia, esg, pk, CG12828, sgll, CG2993, mam, dome, bou, Ubqn,
ush, Tom20, Gabat, ari-1, CG10492, sgg, cN-IIIB, D19B, CG43293, CG43102, CG5056, nej, tsr, sei, CG43229, gek, enok, glo, COX5A, CG17683, CG33096, CG33095, rdx, Larp4B, fz2,
CG5676, Ppa, nero, CG1910, snama, sens-2, D19A, CG7386, Nup153, CG9784, CG42788, CG33647, osa, Vha16-1, ss, okr, CG3558, SWIP, CG9915, mld, Arpc4, Sema1a, CycG, CG42268, MESK2,
ClpP, CtsL4, CaMKI, LanA, TAF1C-like, CG6073, mRpL18, Tim17b, Taz, rudhira, tou, CG14074, Hmx, omd, flfl, Sec61alpha, Daxx, dco, Snx27, milt, ova, eEF1delta, anne, CG17883, Hsp70Ba,
Ranbp16, Rsf1, REPTOR-BP, tho2, mnb, CG6788, mRpS16, cg, RpS27A, Ip259, scrt, Pino, cue, Psa, CG3107, Octalpha2R, CG31122, Mocs2B, Mocs2A, Clbn, Pxt, CG13003, CG34130, CG17528, unc-5,
Lhr, Bap55, Capr, drongo, CG43711, MCU, ATbp, bgcn, kn, RpL5, CG17490, Utx, clu, CG8441, CG40191, mRpL3, Graf, vlc, Ptp99A, Shawn, pie, Wdfy2, Tsp42Eg, mRpS7, Cdk1,
alph, CG31041, Calx, CG41128, Ggt-1, Paip2, CG14657, TER94, Dd, CG1486, CG46398, RpS17, MTF-1, nonA, Pym, CG46302, CG40439, SmD1, Ptp69D, Cys, CG8066, ph-d, Klc, CG10984, CG10357,
btsz, ClpX, E(Pc), Mad, CG2924, dac, Slmap, Sumo, Drat, CG15237, l(2)SH0834, Cdk5alpha, Pex3, CG32147, CkIalpha, IntS6, Dph2, CG14860, bsd, Pde11, CG15160, RpL32, CG7943, Gdh, Hr39,
CG31626, Atx2, nmd, Top1, tefu, Hsc70-4, gus, CG17486, 4E-T, Inx2, kune, Phf7, CG9577, mthl15, me31B, ro, T48, RpL39, Rap2l, eIF3l, Nrx-IV, VhaAC45, Gnptab, Lsd-2, Pde8,
Zmynd8, jagn, PhKgamma, P5cr-2, CG5823, CG10126, Aps, ppk5, caz, Mkrn1, CG32576, Ald1, Cul5, Bicra, inc, mid, Rtel1, CG4882, Stlk, Slob, bsk, CG31717, mtSSB, cib, H15,
msl-1, Hacl, CG10336, tud, crp, Atf3, stx, ras, Dpit47, Adf1, Gprk1, SLO2, CG31633, CG43078, CrebB, mrt, CG11964, Usp14, Sxl, CG4972, tral, sti, COX7AL2, CG42724, CG10286,
CG7785, mRpL13, l(2)34Fd, Rab14, CG10602, Tfb5, Rtnl1, CG31917, janB, janA, Sry-beta, Sry-alpha, gny, PAN3, Gdi, CG32486, RpS25, CG4820, Mfap1, CG5687, Rabex-5, lace, CG10864, shams, CG11920,
SMC1, Hsp68, cos, Dhx15, PlexB, lbe, RpS15, CG4927, CSN8, su(w[a]), WRNexo, Nup43, CG3168, ave, Rpn6, Trf2, nsl1, cpo, Dpm3, RpS23, fra, Prosalpha7, CG1671, scyl, fln,
Nca, CG7646, car, Grip84, conv, Sps1, rngo, Cdc50, Atxn7, elav, Ptx1, gudu, CG5149, UQCR-Q, wor, baf, Cka, Spec2, RpL13A, Dph4, Ror, MFS17, AGO2, CG6638, ABCD,
fs(1)h, Zip71B, Rab10, CG17068, Ssdp, CG7985, Tsp39D, Not1, Nt5c, CG11030, pst, Sec63, TTLL4A, Socs16D, bic, CG17574, drl, zf30C, tio, CG40228, CG14795, CG3548, ATPsynF, gro, Rab21,
Coa7, CG30116, RpS28a, Mgat2, Axn, Ubc6, fred, bowl, Agpat4, htk, Zdhhc8, BCL7-like, Sfp26Ad, Gpdh1, CG6420, CG14244, CG3036, SmE, CG34132, klar, Galphai, Lnk, Idh3a, CoRest, Pdi,
CG6154, qtc, CG12963, Nhe3, CG4502, Haspin, Ptp61F, 312, Socs36E, RpL12, CG17681, CG9643, CG10417, CG13917, Mpcp2, CG43246, Amun, mxt, CG11927, vsg, SH3PX1, CG13306, Pcif1, PRL-1, EndoGI,
ey, pyd, GstS1, Mob3, CG33298, kra, SecS, wkd, side-V, neur, CG9896, lola, Pp2A-29B, GC1, CG12213, pod1, C3G, Chc, ari-2, Ubi-p63E, CG11857, CG13896, SkpA, Hmt4-20, Tim23,
CG12054, bru3, Slu7, RhoGAP19D, Pkc98E, CG18507, CG1812, stv, cyst, Mctp, eas, l(3)neo38, kis, RpS11, Tom7, CG8229, CG33199, CG6299, Scsalpha1, Trl, His4:CG33909, His4:CG33905, His4:CG33903, His4:CG33901, His4:CG33889,
His4:CG33887, His4:CG33885, His4:CG33883, His4:CG31611, His3:CG33866, His3:CG33863, His3:CG33860, His3:CG33857, His3:CG33854, His3:CG33851, His3:CG33848, His3:CG33845, His3:CG33842, His3:CG33839, His3:CG33836, His3:CG33833, His3:CG33815, His3:CG33812, His3:CG33809, His3:CG33806, His3:CG33803, His3:CG31613, Alh, mys, RanBPM,
Prtl99C, CG42592, Atg16, c(3)G, Acyp2, Fibp, Deaf1, jbug, Usp16-45, mi, RabX1, CG10600, P5CDh1, myo, CG17698, Cpsf160, Asx, RtcB, RpL3, Lac, GstE12, CG6693, spoon, rux, MCTS1,
Trx2, CG2201, CG30467, l(3)psg2, Stat92E, dikar, CG8613, U2af50, PIG-Q, CG43658, ast, S, Mekk1, RtGEF, La, disco, Usp1, Rubicon, CG15390, Pi3K68D, Cyt-c-p, CG1142, CG13907, CG8036, Jabba,
Psc, Sar1, RpL30, Syb, l(2)k01209, cnk, CG9175, fru, CG6621, BORCS6, unc, for, CG15445, ftz-f1, Ptpmeg2, NAT1, CG14442, tal-AA, tal-3A, tal-2A, tal-1A, prtp, eIF1A, Vps39, Smg5,
pkaap, Mob2, ATPsynC, elB, Tpst, CG46311, eEF1alpha1, Crtc, Usp5, BtbVII, CG15362, CG15356, RpL23A, CG11883, CG12163, fsd, Pex13, bun, RpL18A, MESR4, CG5708, Cul1, CG5916, Mic26-27, CG12159,
whd, Tpr2, CG10098, eIF4G2, CG33111, Vha55, Snx3, Rab2, Mob4, RpS7, CkIIalpha, gzl, Fen1, Dek, Mgat1, CG43308, pim, THADA, Hers, Cand1, Nadk2, CG9547, Rcd2, sordd1, ps,
heph, His3:CG33830, His3:CG33827, His3:CG33824, His3:CG33821, His3:CG33818, pug, mino, CG46459, CG14683, mus312, mrva, ckn, CG5674, CG42307, rut, Oseg2, Naprt, Hsp70Bb, Galphaq, CG45086, CG7920, ssh, ball, Nmnat,
His2Av, RpL36A, Megf8, U4-U6-60K, CG7564, CG13204, norpA, Ptp10D, mRpS17, Nop60B, CG6051, Sf3b1, Nle, Ance, Flo2, CG32590, Glyp, CG6923, CG43062, Sh, ttk, Ppcs, His2A:CG33808, CG31279, Fntb,
alt, CG7655, Ubi-p5E, CG31021, CG2246, CG14982, CG10863, lectin-22C, Su(dx), Dap160, pths, moody, CG42507, stwl, Pcd, CG34296, tacc, cic, Vps45, CG9393, Bub1, Nin, mth, Ptpmeg, eff,
Map205, CG1806, Usp47, DnaJ-1, Vps11, yuri, udd, Cul4, Jupiter, Gpo1, CG40298, Trpml, CG42638, Prx2, CG13895, Pep, Helz, pnut, gw, GluProRS, AP-1sigma, RhoGAP93B, Uba1, InR, hts,
galectin, CalpA, Stim, CG8924, smg, RpL10, Pax, CG5087, CG13085, Alp12, CG2003, Tsp42Ee, Tsp42Ed, CG11109, Arf1, Spn, east, CG6761, CG16711, Dsp1, SCCRO4, Pex23, Men-b, sax, Nop17l,
tant, Jon65Ai, His2B:CG33868, Phm, Pask, Atpalpha, Alg-2, sob, OstDelta, CG8306, CG14488, Ten-m, His2B:CG33910, His2B:CG33902, His2B:CG17949, CG14990, beat-IIIa, CG34106, His2A:CG33829, His2A:CG33826, His2A:CG33823, His2A:CG33820, His2A:CG33817, His2A:CG33814, His2A:CG31618,
su(sable), nmo, Pop4, Nup50, Dredd, Asap, CG43736, sau, His2B:CG33904, His2B:CG33898, His2B:CG33896, His2B:CG33894, His2B:CG33892, His2B:CG33890, CG15387, knon, Sema2a, CkIIbeta, Anp, Abd-B, Pgk, Npc2a, Got2, CNBP, CG9849,
wit, pyx, Svil, Myd88, CG33229, fy, emb, Frl, Eip75B, CG13484, RpS29, unk, nAChRalpha4, Ank2, CG3919, z, sra, mura, boi, Bin1, eRF3, Wdr33, Naa30A, CG2182, CG11409,
mRpS5, Grx5, noc, BTBD9, Atg8a, Rop, Ras64B, loaf, CG11899, Ugt302C1, CG9921, jvl, Sesn, Rme-8, CG46429, px, CG6040, sbb, RpS10b, CG30195, CG2852, fng, Rca1, CG6325, CG10237,
mRpL47, Kdm3, CG8176, scny, p, RpL41, NaCP60E, Atox1, yrt, porin, SmydA-3, CG4174, CG13380, lolal, Syx17, CG10914, Wdr92, VAChT, Prestin, ChAT, slgA, homer, Liprin-alpha, bocks, Rpt3,
Fib, CG8312, CG3085, CG11122, Srrm1, Ehbp1, CG10527, RasGAP1, CaBP1, RpLP0, CG7130, CG13954, mRpL33, eIF3a, alphaTub84B, Tailor, CG1074, SLIRP2, Mkk4, Cont, wake, loco, PDZ-GEF, Patr-1, His2B:CG33908,
His2B:CG33906, His2B:CG33900, His2B:CG33888, His2B:CG33886, His2B:CG33884, His2B:CG33880, His2B:CG33878, His2B:CG33870, bdwf, CG13893, CG15118, CG15111, pum, sp3, Crag, CG14411, CG14408, CG12659, kibra, Mrp4, CG14322, smo, Hnf4, CycT, CG17078
